Organism: Gallus gallus
Source: Gene Ontology annotations
Aspect: biological process
Evidence codes: IEA electronic annotation

Genes annotated directly (1):
- GHRL (ghrelin/obestatin prepropeptide): involved in, IEA

GO term: negative regulation of circadian sleep/wake cycle, REM sleep
Any process that stops, prevents or reduces the duration or quality of rapid eye movement (REM) sleep.
Identifier: GO:0042322
Synonyms: down regulation of circadian sleep/wake cycle, REM sleep; down-regulation of circadian sleep/wake cycle, REM sleep; downregulation of circadian sleep/wake cycle, REM sleep; negative regulation of REM sleep
Parent terms: is a regulation of circadian sleep/wake cycle, REM sleep; is a negative regulation of circadian sleep/wake cycle, sleep
Regulates: negatively regulates circadian sleep/wake cycle, REM sleep
